cytokine production
Homo sapiens, miEAA, miRPathDB GO Biological process mature

microRNAs (28):
hsa-miR-1181 hsa-miR-135a-5p hsa-miR-138-5p hsa-miR-145-5p hsa-miR-146a-5p hsa-miR-146b-5p hsa-miR-148a-3p hsa-miR-152-3p hsa-miR-15a-5p hsa-miR-182-5p hsa-miR-199a-5p hsa-miR-200a-3p hsa-miR-200b-3p hsa-miR-200c-3p hsa-miR-205-5p hsa-miR-21-5p hsa-miR-214-3p hsa-miR-26a-5p hsa-miR-29a-3p hsa-miR-29b-3p hsa-miR-34a-5p hsa-miR-34b-5p hsa-miR-423-3p hsa-miR-574-3p hsa-miR-586
hsa-miR-605-3p hsa-miR-625-3p hsa-miR-9-5p
